# KARPAS299 HAEMATOPOIETIC AND LYMPHOID TISSUE TenPx27

Organism: Homo sapiens
Source: Enrichr library CCLE Proteomics 2020
Set type: proteins with high abundance in a cell line or tissue by mass spectrometry
Resource: https://portals.broadinstitute.org/ccle

Genes (740):
AAK1 ABHD14B ABI3 ACAP1 ACD ACP3 ACSL4 ACTR1B ADA ADAM19 ADAM8 ADAMTS5 ADAMTSL4 ADCY3 ADD2 ADGRE2 ADGRF5 ADPRH AFDN AGA AGAP2 AGFG1 AHNAK AK2 AK4
AKAP13 AKNA AKTIP ALDOC ALG10 ALK ALX4 ANGPTL4 ANKK1 ANKRD10 ANKRD22 ANP32E ANTKMT AP1S1 APCDD1 APOBEC3F APOBEC3G APOC3 APOL3 ARF5 ARHGAP15 ARHGAP17 ARHGEF3 ARK2N ARL2BP
ARSK ASB3 ASF1B ASMTL ATF2 ATF3 ATP2B4 ATP5PF ATXN1 ATXN1L B2M BCL3 BCL9 BFAR BHLHE40 BHLHE41 BIN2 BIRC6 BLOC1S5 BLTP3B BLVRB BOLA1 BSDC1 BTBD9 C12orf57
C16orf54 C16orf86 C21orf91 C4A CA13 CACNA2D2 CALM2 CALML3 CARD11 CARD16 CARD17P CARD8 CARHSP1 CARM1 CARMIL2 CARS1 CASP1 CASP4 CASP5 CASP6 CASP8 CAST CBFB CBLB CCDC102A
CCDC134 CCDC28A CCDC50 CCDC57 CCDC61 CCDC9 CCDC92 CCND3 CCP110 CCS CCSER2 CD274 CD300A CD37 CD4 CD48 CD53 CD58 CD74 CD81 CD93 CD99 CDC26 CDC42 CDC42SE1
CDC42SE2 CDKN1B CDR2L CDYL2 CEP112 CEP250 CEP68 CFB CFI CGN CHMP4A CHRNE CHSY1 CIC CLTA CLU CMTM3 COL15A1 COL16A1 CPN1 CPPED1 CRABP2 CREB3L2 CRTAC1 CST7
CTSB CTSH CTSL CTSV CYBC1 CYFIP2 CYLD CYTH1 DARS1 DAZAP2 DCAF1 DCP1A DCTD DDIT4 DDX19B DDX3Y DENND1C DEPDC5 DNAAF2 DNAH1 DNAJC24 DNAJC6 DNTTIP1 DOCK2 DOK2
DPP4 DPY19L1 DTX3L DUSP22 DYNC1I1 E2F4 EDARADD EEF1AKMT1 EEF1B2 EIF2S1 EIF4E3 ELANE ELAPOR2 ELK3 ELK4 ELMO1 ELOB ELOC EML2 EML5 ENO2 ENSA EOLA2 EPHX2 EPX
ERI1 ERO1A ESPL1 ETS2 ETV3 EYA3 FABP5 FAM107B FAM167A FAM234A FAM50B FAM53C FBXL19 FBXL8 FCER2 FERMT3 FERRY3 FES FGGY FKBP15 FKBP1B FKBP5 FKBP8 FLCN FLOT1
FLOT2 FMNL1 FNTA FOSL2 FOXC1 FOXD2 FOXJ2 FURIN GABPA GABPB2 GALM GALNT2 GAS1 GAS2L1 GBP2 GDE1 GEMIN6 GFER GFI1 GGT1 GK GLB1L GLUL GNA15 GON7
GPRIN3 GPSM3 GRK2 GRP GRPEL1 GSDMD GSDME GSKIP GSTM1 GSTM4 GTF2H5 GYG1 H2AC4 H3C15 HAGH HAGHL HAL HAPLN1 HAPLN3 HAPSTR1 HAUS2 HBS1L HBZ HCK HDAC10
HDAC4 HDAC8 HDGF HEMGN HIVEP1 HIVEP2 HLA-B HLA-C HLA-DMB HLA-DPA1 HLA-DPB1 HLA-DQA1 HLA-DQB1 HLA-DQB2 HLA-DRA HLA-DRB1 HLA-DRB3 HLA-DRB5 HLA-E HLA-F HOOK2 HS6ST2 HSBP1 HSF1 HSPA1A
HSPA6 HTRA3 IDNK IFI30 IFI35 IFNGR1 IGFLR1 IKBKE IKBKG IL15RA IL1R2 IL1RAP IL32 IL4I1 IL4R IMPA2 INSIG2 IPCEF1 IPMK IRF2 IRF5 IRF9 ITGA4 ITGAX ITGB7
JAK3 JAKMIP1 JMY JPT1 JUNB KATNAL2 KATNBL1 KATNIP KBTBD11 KCTD9 KDM3A KDM4C KDM8 KIAA0586 KLHL13 KLHL24 KSR1 LAIR1 LAMP5 LAMTOR5 LAT2 LCP1 LCP2 LGALS3 LIMD1
LIMK1 LPCAT4 LPP LRG1 LRP12 LRRC4B LRRFIP2 LSM3 LSM5 LYSMD2 MAML2 MAP2K1 MAP4K1 MAPK11 MASTL MBLAC1 MBNL1 MBP MCL1 MCRIP2 METTL18 METTL21A METTL26 METTL4 MFF
MIIP MINDY1 MKNK1 MLKL MMP16 MOB3A MOSPD3 MPG MR1 MRTFB MSRB2 MT1X MTHFS MTR MVP MX1 MX2 MYB MYC MYL3 MYL6 MYO1F MYO1G MYPOP NACC1
NAMPT NAPSA NARF NBEAL2 NBPF1 NCKAP5L NDE1 NDRG1 NDUFAF8 NF1 NFE2 NFIL3 NFKBIA NIBAN1 NMI NMRAL1 NMRK1 NOL3 NPTX1 NR3C1 NRBP2 NSFL1C NTAN1 NUBP1 NUBP2
NUCB2 NUDT18 NUDT8 OAS2 OASL OPTN OSBP2 OSTF1 OTUB1 OTUD1 OTUD7B PAG1 PARP10 PARP4 PARP9 PARVG PATL1 PCDH10 PCDHGA11 PCGF3 PDC PDE4D PDE4DIP PDE8B PDRG1
PEX19 PFKFB3 PGP PHACTR4 PHLPP1 PHYKPL PI4KB PIK3R6 PIKFYVE PITPNB PITPNM1 PJA1 PJA2 PKIG PKMYT1 PLCZ1 PLEKHF1 PLGRKT PLIN3 PLSCR1 PLXNC1 PMM2 POC1B POLR2I PPIL3
PPM1H PPP1R12A PPP1R21 PPP1R27 PPP1R7 PRCC PRDM1 PRDX2 PRDX5 PRF1 PRKG2 PRMT2IP PROS1 PROSER1 PRR5 PSD4 PSMB10 PSMB8 PSMB9 PSMC3 PSMD3 PSMD4 PSMD8 PSME1 PSME2
PSMG3 PSTPIP1 PTP4A2 PTPN18 PTPN7 PTPRC PTPRCAP PXDC1 RAB27A RAB29 RAB33A RAB40C RAB6B RABL2B RAD52 RAD54L2 RANBP3 RAP2A RAPGEF6 RASAL3 RASSF5 RBCK1 RBKS RBL2 RBMS1
RBMS3 REEP6 REG4 RFFL RFTN1 RFX5 RFXANK RFXAP RGS14 RGS3 RHBDD1 RINL RIPK1 RIPK3 RNASE1 RNASE3 RNASE6 RNASET2 RNF111 RNF141 RNF17 RNF181 RNF213 ROR2 RPE
RPRD2 RPS25 RPS6KA5 RPS6KA6 RPS6KB2 RRAGC RUNX3 RYBP RYR1 S100A11 S100A5 SAMD9L SAP30BP SCNM1 SCOC SCYL3 SDE2 SDSL SELENOF SELENOS SELENOW SEMA4B SEMA4D SEPTIN6 SERPINA1
SERPINA2 SERPINB1 SF3B4 SGK3 SGMS2 SH2D2A SH2D3C SH3BP5 SH3PXD2B SHARPIN SHFL SIKE1 SIPA1L1 SIPA1L2 SIT1 SLAIN1 SLC15A4 SLC16A7 SLC25A12 SLC27A2 SLC2A3 SLC38A5 SLC61A1 SLC67A1 SLC67A2
SLPI SMG1 SMOX SMYD2 SNX2 SNX27 SP100 SP110 SP140 SP3 SPINK5 SPN SPOCK1 SQOR SRI ST3GAL2 STAM2 STAT1 STAT2 STAT5B STIM1 STRIP2 STUB1 STX11 STX12
STX4 STXBP2 SUMF1 SURF4 SYNGAP1 SYTL3 TAB2 TANC2 TANK TAP1 TAP2 TARS2 TARS3 TBC1D2B TBC1D32 TBCK TBK1 TCAF2 TCEAL1 TDRKH TEDC1 TENM2 TENM4 TEP1 TFF3
THEM4 THEMIS2 THUMPD1 TIAM1 TICAM1 TIE1 TIFA TIMP1 TK1 TLCD4 TLE3 TLE5 TM6SF1 TMEM35A TMF1 TMOD1 TMOD3 TMTC4 TNFAIP3 TNFAIP8 TNFRSF6B TNFRSF8 TNFSF10 TNIP2 TNNC2
TOPAZ1 TOX TOX2 TP53BP2 TPI1 TPK1 TPM4 TPP1 TPRA1 TPT1 TRADD TRAF1 TRAF3IP3 TRAPPC6A TRERF1 TRIM25 TRIM38 TRIM62 TRIP10 TRMT44 TSPAN15 TTC12 TTC31 TTC7B TTPAL
TUBB4A TUFT1 TWNK TXN TXNDC12 TYMP TYROBP UBA7 UBAP1 UBE2L6 UBFD1 UBR3 UBXN1 UCKL1 UEVLD UNKL USP32 VASP VGLL3 VPS37A VWA5A WDR44 WDR59 YWHAQ ZAP70
ZBBX ZBTB46 ZC2HC1A ZC3H4 ZDHHC18 ZFAND5 ZFYVE19 ZFYVE28 ZGRF1 ZNF264 ZNF275 ZNF606 ZNF672 ZNF76 ZNRF1
